larval tritocerebrum
Drosophila melanogaster, FlyBase phenotype annotations (phenotypic class, or the anatomical structure affected)

Tritocerebrum of the late embryonic or larval brain. It is found at the base of the brain hemispheres, partially below the esophagus (Hartenstein et al., 2015; Hartenstein et al., 2018).

Identifier: FBbt:00001962
Synonyms: embryonic/larval tritocerebrum; larval anterior periesophageal neuropils; larval PENPa
Parent terms: is a larval neuromere; is a tritocerebrum; part of larval intercalary segment; part of embryonic/larval periesophageal neuropils; part of larval central brain
Child terms with annotated genes: embryonic/larval tritocerebral commissure (4)

Genes whose perturbation gives this phenotype (2):
- vvl (ventral veins lacking): vvl<dfr-E82> (embryonic stage 14) PMID:16326080
- lab (labial): lab<14> PMID:16326080

Further genes annotated to more specific terms (2):
- Dr (Drop)
- ttk (tramtrack)
